intellectual developmental disorder with or without epilepsy or cerebellar ataxia
Homo sapiens, GenCC gene-disease validity submissions

Identifier: MONDO:0060745

Genes (1):
- RORA (RAR related orphan receptor A): moderate (autosomal dominant, Ambry Genetics); strong (autosomal dominant, Labcorp Genetics (formerly Invitae)) PMID:28708303 PMID:29656859; strong (autosomal dominant, PanelApp Australia) PMID:29656859; strong (autosomal dominant, G2P) PMID:29656859
